Organism: Rattus norvegicus
Source: SMPDB, Enrichment Map gene sets
Note: members projected from human orthologs

Genes (18):
- Acaca (acetyl-CoA carboxylase alpha)
- Acat1 (acetyl-CoA acetyltransferase 1)
- Acot12 (acyl-CoA thioesterase 12)
- Acss2 (acyl-CoA synthetase short-chain family member 2)
- Acyp1 (acylphosphatase 1)
- Akr1b1 (aldo-keto reductase family 1 member B1)
- Aldh2 (aldehyde dehydrogenase 2 family member)
- Dlat (dihydrolipoamide S-acetyltransferase)
- Dld (dihydrolipoamide dehydrogenase)
- Glo1 (glyoxalase 1)
- Grhpr (glyoxylate and hydroxypyruvate reductase)
- Hagh (hydroxyacyl glutathione hydrolase)
- Ldhd (lactate dehydrogenase D)
- Mdh1 (malate dehydrogenase 1)
- Pc (pyruvate carboxylase)
- Pck1 (phosphoenolpyruvate carboxykinase 1)
- Pdhb (pyruvate dehydrogenase E1 subunit beta)
- Pklr (pyruvate kinase L/R)

Pathway: Leigh Syndrome
Identifier: SMP0000196
